# hypoplastic facial bones

Organism: Homo sapiens
Source: Harmonizome dataset HPO Gene-Disease Associations
Set type: phenotype
Association: gene-phenotype associations by mapping disease genes to disease phenotypes
Measurement: association by data aggregation

Genes (223):
FIG4, RFC2, COL3A1, LRP2, TBX2, FNBP4, NDP, SLC35D1, POLR1C, COL1A2, A2ML1, SF3B4, MGP, RAF1, CRKL, LIFR, SEMA3E, MAN1B1, WNT5A, COMT, DYM, PIGA, FLNB, TGFBR2, FBN1,
TP63, GPC6, RAB23, FAM111A, COX7B, SP7, HBA2, GP1BB, PIK3R1, COL11A1, ANTXR1, MYH3, BANF1, RUNX2, KCNE5, FAT4, GABRD, POU1F1, PEX5, FGFR1, ZDHHC9, SH2B1, KCNAB2, PAX3, MAPK1,
SLC26A2, RAB40AL, SLC6A8, KCNJ2, SLC2A10, PEX10, ESCO2, RAB3GAP1, NRAS, PTH1R, HSPG2, PTPN11, AMMECR1, GTF2I, COL1A1, LRP4, HDAC4, PEX6, PEPD, TFAP2B, GORAB, TFAP2A, LIMK1, ZBTB24, POLE,
EFTUD2, PEX19, POLR1D, PYCR1, CYFIP1, NFIX, COL9A2, GLI2, PEX2, RNU4ATAC, B3GALT6, SOS1, FGFR2, PDE4D, PIGV, COL18A1, CILK1, VPS13B, BMP4, ELN, MAP2K2, RMRP, PEX7, DDR2, SMAD4,
RBM8A, KIF7, ABCD3, NSDHL, ZBTB20, BUB1B, MAP2K1, SCARF2, GUSB, PEX16, TBX1, SEC23A, NF1, RIT1, UFD1, POMGNT1, DHODH, SLCO5A1, PTCH1, MED12, SLC16A2, SHH, SERPINH1, RAI1, TGFBR1,
HCCS, UBE3A, BMP2, BRAF, BAZ1B, LMNA, LBR, NOTCH2, PEX1, GATA1, SIX3, DNMT3B, PEX14, RAB3GAP2, ATP10A, ACSL4, LTBP4, FOXC1, TRIP11, SIX6, CANT1, TWIST1, SETBP1, TMCO1, ROR2,
PEX3, TMEM237, PRDM16, EHMT1, KIF22, PEX12, LARP7, KAT6B, SULF1, SKI, TCOF1, COL9A3, SMOC1, OBSL1, SHANK3, FGFR3, SOST, CTSK, GSC, HIRA, TBX4, GTF2IRD1, BCR, USB1, AMER1,
COL9A1, COL2A1, ATRX, FAM20C, TMEM165, PRKAR1A, OCA2, KRAS, POR, TCF12, CCDC8, DCHS1, FLII, ARVCF, EBP, UBE2A, NECTIN1, COL11A2, ERF, PITX2, HBA1, PLOD3, ATP6V0A2, AGL, ACAN,
TBL2, CLIP2, BLM, OFD1, PEX26, ARID1B, TAT, CUL7, MBD5, PEX13, MAN2B1, SOX9, PEX11B, LRPPRC, UPF3B, CCBE1, SNRPN, TBX22, PQBP1, SATB2, CHD7, MECP2, FLNA

Link: http://compbio.charite.de/hpoweb/showterm?id=HP:0002692
